# telomere maintenance via telomerase

Organism: Homo sapiens
Source: Harmonizome dataset GO Biological Process Annotations 2025
Set type: biological process
Association: gene-biological process associations from curated gene annotations
Measurement: association by literature curation

The maintenance of proper telomeric length by the addition of telomeric repeats by telomerase. (Gene Ontology, GO_0007004)

Genes (22):
- TERF2IP (TERF2 interacting protein)
- HSP90AB1 (heat shock protein 90 alpha family class B member 1)
- NHP2 (NHP2 ribonucleoprotein)
- HSP90AA1 (heat shock protein 90 alpha family class A member 1)
- POLR1A (RNA polymerase I subunit A)
- XRCC5 (X-ray repair cross complementing 5)
- NOP10 (NOP10 ribonucleoprotein)
- TERF1 (telomeric repeat binding factor 1)
- PINX1 (PIN2 (TERF1) interacting telomerase inhibitor 1)
- GAR1 (GAR1 ribonucleoprotein)
- WRAP53 (WD repeat containing antisense to TP53)
- TERT (telomerase reverse transcriptase)
- ACD (ACD shelterin complex subunit and telomerase recruitment factor)
- HMBOX1 (homeobox containing 1)
- RAD50 (RAD50 double strand break repair protein)
- POT1 (protection of telomeres 1)
- PIF1 (PIF1 5'-to-3' DNA helicase)
- MRE11 (MRE11 double strand break repair nuclease)
- SLC19A1 (solute carrier family 19 member 1)
- CNOT12 (CCR4-NOT transcription complex subunit 12)
- DKC1 (dyskerin pseudouridine synthase 1)
- PTGES3 (prostaglandin E synthase 3)

Link: http://amigo.geneontology.org/amigo/term/GO:0007004
